TG(22:4(7Z,10Z,13Z,16Z)/18:2(9Z,12Z)/22:5(4Z,7Z,10Z,13Z,16Z))
Homo sapiens, Harmonizome dataset HMDB Metabolites of Enzymes

Link: http://www.hmdb.ca/metabolites/HMDB54776
Set type: metabolite
Association: protein-metabolite associations by manual literature curation
Measurement: association by literature curation

Genes (34):
APOA1, APOA4, APOA5, APOB, APOC3, APOE, CD36, CEL, CES1, CETP, CPT1A, CPT1B, CPT2, DGAT1, DGAT2, LIPA, LIPC, LIPE, LIPF, LIPG, LPL, MGLL, MOGAT1, MOGAT2, MOGAT3,
MTTP, P4HB, PLB1, PNLIP, PNLIPRP1, PNLIPRP2, PNPLA3, PNPLA4, SLC27A1
